negative regulation of chloride transport
Pseudomonas aeruginosa PAO1, Gene Ontology annotations

Any process that stops, prevents or reduces the frequency, rate or extent of chloride transport.

Identifier: GO:2001226
Parent terms: is a negative regulation of monoatomic anion transport; is a regulation of chloride transport
Regulates: negatively regulates chloride transport
Aspect: biological process
Evidence codes: IDA direct assay

Genes annotated directly (1):
- cif (CFTR inhibitory factor): involved in, IDA PMID:16236828
